Transcription factor: RHOXF2B (Rhox homeobox family member 2B)
Species: Homo sapiens
Database: ChEA3 tissue library, colon
Content: genes co-expressed with the factor in samples of this tissue

Co-expressed genes (300):
EEF1A1P24 SCGB2A1 NTNG1 RP3-499B10.3 CCDC170 LRRC37A5P RP11-820K3.2 C9orf85 RP11-290O12.1 SMUG1 MARCKSL1P2 WIPF3 PLD5 SUMF1 IL32 CLYBL SWSAP1 CNGA1 DPH6 RNASEL MIXL1 SIGLEC11 CLVS1 RPSAP48 CFAP68
SPATA17 LYPD4 TOR1A CTB-134H23.3 DYNLT2B RPS3AP25 RPS15AP6 GAPDHP2 HMGB1P48 ZMAT5 OCIAD2 C11orf52 NCBP2AS2 CDH26 UQCR10 NALF1 PHACTR3 HSPB1P1 VRK3 ING2 GRID2IP COX7A2 TFF3 RP11-24B13.2 SYT14
TERF1P3 RP11-557C9.1 TZMP1 NPB LRPAP1 RP11-567M21.3 SMIM22 RP11-617J18.1 TSLIG3C SLITRK4 RAB6C-AS1 NUDT8 AC009245.3 MSS51 HINT2 NOG BOLA2B SPINK2 MYL12B BSG KRT18P34 ANXA2P1 BMPR1B CIBAR1P2 SLC25A48
C15orf61 RPS26P11 PLA2G10 RP11-324H7.1 OR9Q1 PCDHGA10 HSP90AB4P RP11-113I24.1 PIGM NTRK1 RP11-220D10.1 CIB1 GJD2 TMX2-CTNND1 KRT8P7 TPM3P1 Z97634.3 NDUFC1 EFNA4 SMIM7 MED31 CNFN COX16 PDCL ZNF43
NAP1L6P POGLUT1 ZNF829 RNF181 ARV1 RP11-365H23.1 DPP3 NPAT KRT8P37 KRT84 ABHD14A-ACY1 SSX14P TMEM126A C19orf25 PDHB DAPL1 RP11-154D6.2 FTH1P10 IKBKB DHRS7B SNRPGP20 MRPS18C GOSR1 MAIP1 GDPD2
SNX15 ZNF420 BNIP3P36 FRG2HP RP11-226E21.4 TUBAL3 POLE4 KRT8P43 RP5-964H19.4 LIN52 MRPL42 GABRA6 RPL7AP6 TMED9 RP11-334E6.2 ANKRD39 C16orf89 WFDC8 SNURFL AP000648.6 RP11-1021N1.1 HTR3B ZPLD1 KIF4CP FKBP1C
PPIC IL31RA PRRT3 RP11-1057N3.2 MESD KRT8P34 CTBP2P1 RPL7P55 METTL25 RPL36AL ABCC6P1 MTND5P6 SPTSSA CRIPT UBTFL11 RP11-196D18.2 AC005336.5 RP11-101B14.4 LYZL1 DNAAF6 ANXA2P2 OR10T2 ZNF971P TBL2 AC096664.1
ZNF429 BCKDHA ARMC8P1 HSPE1P9 DOC2A RPL5P17 LRRC28 SHLD3 LRRC4C IMP3 GAPDHP40 FBXL17 HSD17B10 FMO10P OR4C50P NRBF2P2 RP11-51O6.1 RP13-93L13.2 EGLN1P1 RP11-993B23.1 RP1-60G11.1 PNLIPP1 TEFM RP11-480D4.4 DDX53
AC066615.1 SENP5 RORB TMEM14B GAPDHP63 RPL7AP30 IFI27L2 CTC-484M2.1 ENO4 CSTF1 ZNF836 RPL35AP22 GDAP2 RPS3AP17 OR11J2P LRRC74B OR5BL1P KRT14 CRBN THAP7 RP5-878I13.1 ATP1A4 SNAPC5 TMEM234 OR2H1
RP5-1198O20.5 C10orf67 COX7B RIC3 RP11-38O23.4 AIG1 RWDD3 RP11-1217F2.17 CARF PRORY FRG2IP LGMN SPDEF GBP1P1 RP1-32I10.11 KRT8P44 DYTN NFYAP1 RNF121 HAGH WDR20 RP11-429G17.2 SFT2D3 RPL21P71 MRS2
C5orf15 FAM177A1P1 NDUFB2 RP5-928E24.4 MTND5P8 NPM1P39 UBTFL3 CFAP206 AP000687.1 SPSB1 SCYL3 SMIM12 MTCO1P15 ZDHHC4 RP11-467M13.3 MAP10 PRR34 TMA16 RP11-627K11.1 POTEH TRIM60P16 KRT18P31 NACA4P STARD6 IGKV1-12
RP4-569D19.5 RP11-2I17.1 GGT6 EIF1AY RP13-130D24.1 HNRNPRP2 MGST2 ASZ1 CTD-3066C23.1 DCTPP1 OR8B5P XXBAC-BPG248L24.12 CLIC4P2 ATP5PO C2orf68 FRG2 CTD-2613O8.1 OR8B7P STPG2 RP11-115A15.4 SIK3 PLSCR5 TMED4 IER3IP1 SENP8
